Transcription factor: ZNF883 (zinc finger protein 883)
Species: Homo sapiens
Database: ChEA3 tissue library, other lower GI
Content: genes co-expressed with the factor in samples of this tissue

Co-expressed genes (299):
OR2C3, OBI1, IFT70A, KLRA1P, LRRC37A6P, RP5-1173I20.1, MRPS31P4, DONSON, RP11-266K4.1, TEX21P, GNRHR, ALG1L2, RP11-204M4.2, IFT70B, ZFP90, SEC22B, BEND3P1, RP11-335G20.7, TMEM128, ROCK1P1, ALG10, ZNF550, ZNF718, HDX, ZNF23,
RP11-496H1.1, SEPTIN14P19, ANKRD18EP, CTD-2083E4.5, ZNF322, VDAC1P8, ZNF761, ZNF518A, CTC-459F4.6, OIP5, WDR89, PIP4P2, RAB40A, DDIT4L, CSNK1A1P1, CASP8AP2, NDUFV2P1, RP11-815J4.6, ANKRD18DP, AC007875.2, LDHAL6FP, WEE2, PLGLB1, CTD-2104P17.1, ZNF256,
RAB28P5, ROCK1, SLC30A5, AC009120.3, ZNF137P, RNF2, FAM90A2P, SMURF2, C3orf38, RXYLT1, LL22NC03-80A10.6, SCAMP1, XX-CR54.1, BMS1P22, RP11-553K23.2, LINC03124, RP11-481A20.10, ZNF267, L3HYPDH, FGF14, FAM91A1, RP11-504P24.3, RP5-901A4.4, MRPS31P5, GXYLT1P4,
ERCC8, RP11-611O2.3, THUMPD3, AC016582.2, SUGT1P3, OVOS2P, CPHL1P, MYO1H, SUGT1P1, AC007326.1, LRRC7, FAM91A3P, VXN, AC098826.5, RPS3AP46, ZNF404, RCAN3, CENPN, LRRC8B, ULK4P2, CC2D2B, RP4-777O23.3, BEND3, ZNF512, MOSMO,
ZC3H12B, FAR2P4, AC092835.2, TPTE2, RP1-152L7.5, RP11-160C18.2, CEP164P1, CREB1, CR848007.2, RP11-27I1.4, FBXL13, PLGLB2, CCDC192, HAPSTR1, GUSBP1, RP11-348H3.4, B4GALT6, OSGEPL1, YTHDF3, ARHGAP11B, STAT4, BP-21264C1.1, TPTE2P6, RP11-643G16.4, ZNF845,
CTD-2116N17.1, SMAD1, OR2A20P, CHSY3, TMC3, ORC3, RP11-206L10.8, LRRC37BP1, RP5-1021I20.4, OFCC1, TSLP, NOL10, MYOT, TMSB4XP6, SNX18P3, ANKRD18CP, PARG, EIF2AK3, ADCY10P1, COCH, PRIM2, RP11-295P9.13, RPL30P2, BX004987.1, ERLEC1P1,
CTD-2285G11.1, RP11-1305N21.3, TTBK2, ANKRD6, TAS2R12P, RPSAP41, GNPNAT1, C21orf91, BMS1P1, PARGP1, PPP1R2, POLR1HASP, MGAT2, CCSAP, MAL2, GPN1, GPR65, CTD-2649C14.1, DUSP19, DUXAP9, RP11-1396O13.1, RP11-848P1.9, RP11-308D16.2, C3orf80, NBEAP3,
ZFP92, NSUN6, CTD-2313N18.7, DET1, RP11-848G14.2, APIP, GCSHP5, STX6, KRT17P4, RP11-159D12.5, RP11-495P10.10, KRTAP5-11, EAF1, NT5C1B, RP11-1023L17.1, SMG1P6, GLYATL1P1, CSNK1G1, ANKEF1, SMURF2P1, DGKK, ARK2N, RPL23AP17, RP11-240B13.2, API5,
SPIN4, AKTIP, BP-2189O9.2, ZNF140, RP11-702H23.2, C5orf34, GLUD1P3, KIZ, RP11-43F13.1, AC079781.7, HSPA14, SMIM35, CDH9, RP11-50E11.2, RIOX1, TMF1, RPL23AP81, RP11-726G1.1, RRN3P2, ANKRD62P1, INTS12, RMDN2, KIAA1549L, AC011043.1, RP11-618P13.1,
MYLK4, DIRC3, C1QTNF9, DPY19L4, TPTEP1, TMED7-TICAM2, AC068279.3, FAM184B, CSNK1A1, GS1-124K5.8, ADAM20P1, ZNF596, UBE2L4, AC004381.8, AC010547.9, HNRNPA1P16, RP11-15B24.5, CASP1P2, RP11-453E17.3, METTL21EP, GOLM2, ZNF705EP, KLRC4-KLRK1, PTPRQ, RP11-248C1.3,
CTD-2331H12.8, ZNF101P2, TPTE2P2, CTB-161M19.2, RP11-708J19.3, ZKSCAN2, CACNB2, NUPR2, RP11-369J21.13, CD96, OFD1P6Y, AC144568.4, DCP1A, RFPL3S, CHRFAM7A, RP1-274L7.4, MEI4, DEFB109A, LHX4, ZNF286B, TEX12, TIRAP, ZNF816, TCAF2P1, DEFB109D,
TMEM200C, RP11-128B16.5, EXO5, ZP3RP, TTC5, GLUD1P2, SRD5A2, RNY4P13, FAM220A, ITPRIPL2, OOSP1, FAM153A, IQCH, BMS1P2, PGGT1B, RP4-533D7.3, HLA-L, AC007283.4, DUXAP8, GRPEL2, TBC1D26, EYA1, BDNF, MCMDC2
